GO term: mitochondrion-endoplasmic reticulum membrane tether activity
Species: Saccharomyces cerevisiae S288C
Database: Gene Ontology annotations
Description: The binding activity of a molecule that brings together a mitochondrial outer membrane and an ER membrane either via membrane lipid binding or by interacting with a mitochondrial outer membrane protein, to establish or maintain the localization of the mitochondrion.
Identifier: GO:0140474
Synonyms: endoplasmic reticulum-mitochondrion membrane adaptor activity; endoplasmic reticulum-mitochondrion membrane tether activity; ER-mitochondrion membrane adaptor activity; ER-mitochondrion membrane tether activity; mitochondrion-endoplasmic reticulum membrane adaptor activity; mitochondrion-ER membrane adaptor activity
Parent terms: is a endoplasmic reticulum-organelle membrane tether activity
Aspect: molecular function
Evidence codes: IDA direct assay

Genes annotated directly (5):
- GEM1 (ERMES complex Ca(2+)-binding regulatory GTPase GEM1): enables, IDA PMID:21825164
- MDM10 (Mdm10p): enables, IDA PMID:19556461
- MDM12 (ERMES complex subunit MDM12): enables, IDA PMID:19556461
- MDM34 (ERMES complex subunit MDM34): enables, IDA PMID:19556461
- MMM1 (ERMES complex subunit MMM1): enables, IDA PMID:19556461
